Organism: Rattus norvegicus
Source: Gene Ontology annotations
Aspect: biological process
Evidence codes: IMP mutant phenotype

Genes annotated directly (1):
- Dpp4 (dipeptidylpeptidase 4): involved in, IMP PMID:15606609

Further genes annotated to more specific terms (112):
- Sectm1b (secreted and transmembrane 1B)
- Fut7 (fucosyltransferase 7)
- Ccr2 (C-C motif chemokine receptor 2)
- Ceacam1 (CEA cell adhesion molecule 1)
- Cd1d1 (CD1d1 molecule)
- Cd55 (CD55 molecule (Cromer blood group))
- Il7r (interleukin 7 receptor)
- Ager (advanced glycosylation end product-specific receptor)
- Hspd1 (heat shock protein family D (Hsp60) member 1)
- Traf2 (Tnf receptor-associated factor 2)
- Vsir (V-set immunoregulatory receptor)
- Dennd1b (DENN domain containing 1B)
- Raet1l (retinoic acid early transcript 1L)
- Arid5a (AT-rich interaction domain 5A)
- Gata3 (GATA binding protein 3)
- RT1-M1-5 (RT1 class I, M1, gene 5)
- Fzd5 (frizzled class receptor 5)
- Ifnb1 (interferon beta 1)
- Ptprc (protein tyrosine phosphatase, receptor type, C)
- Il20rb (interleukin 20 receptor subunit beta)
- Tnfrsf1b (TNF receptor superfamily member 1B)
- Fadd (Fas associated via death domain)
- Hfe (homeostatic iron regulator)
- Cd7 (Cd7 molecule)
- Nod2 (nucleotide-binding oligomerization domain containing 2)
- Il4 (interleukin 4)
- RT1-Da (RT1 class II, locus Da)
- Zp3 (zona pellucida glycoprotein 3)
- Cyrib (CYFIP related Rac1 interactor B)
- Raet1ll1 (retinoic acid early transcript 1L like 1)
- Ufl1 (Ufm1-specific ligase 1)
- Slc22a13 (solute carrier family 22 member 13)
- Sash3 (SAM and SH3 domain containing 3)
- RT1-A1 (RT1 class Ia, locus A1)
- H2-m10.6l (histocompatibility 2, M region locus 10.6 like)
- RT1-M3-1 (RT1 class Ib, locus M3, gene 1)
- Mr1 (major histocompatibility complex, class I-related)
- Sectm1a (secreted and transmembrane 1A)
- Map3k7 (mitogen activated protein kinase kinase kinase 7)
- Usp5 (ubiquitin specific peptidase 5)
- Ahr (aryl hydrocarbon receptor)
- Ripk3 (receptor-interacting serine-threonine kinase 3)
- RT1-A2 (RT1 class Ia, locus A2)
- Hspa1a (heat shock protein family A (Hsp70) member 1A)
- Cd274 (CD274 molecule)
- RT1-M6-2 (RT1 class I, locus M6, gene 2)
- Il4i1 (interleukin 4 induced 1)
- Nectin2 (nectin cell adhesion molecule 2)
- Stx7 (syntaxin 7)
- LOC120093164 (retinoic acid early-inducible protein 1-gamma-like)
- Il12b (interleukin 12B)
- Cd24 (CD24 molecule)
- Btla (B and T lymphocyte associated)
- B2m (beta-2 microglobulin)
- RT1-M2 (RT1 class Ib, locus M2)
- Trpm4 (transient receptor potential cation channel, subfamily M, member 4)
- Nlrp3 (NLR family, pyrin domain containing 3)
- Il18 (interleukin 18)
- Smad7 (SMAD family member 7)
- Zbtb1 (zinc finger and BTB domain containing 1)
- Lilrb4 (leukocyte immunoglobulin like receptor B4)
- Il23a (interleukin 23 subunit alpha)
- Hspa8 (heat shock protein family A (Hsp70) member 8)
- P2rx7 (purinergic receptor P2X 7)
- Il1b (interleukin 1 beta)
- RT1-A (RT1 class I, locus A)
- Il12a (interleukin 12A)
- Tnfrsf14 (TNF receptor superfamily member 14)
- Cd81 (Cd81 molecule)
- RT1-CE5 (RT1 class I, locus CE5)
- Arg1 (arginase 1)
- Klrd1 (killer cell lectin like receptor D1)
- Xcl1 (X-C motif chemokine ligand 1)
- Prkaa1 (protein kinase AMP-activated catalytic subunit alpha 1)
- Tbx21 (T-box transcription factor 21)
- Dusp22 (dual specificity phosphatase 22)
- Fbxo38 (F-box protein 38)
- Muc4 (mucin 4, cell surface associated)
- Rsad2 (radical S-adenosyl methionine domain containing 2)
- Cd80 (Cd80 molecule)
- Lao1 (L-amino acid oxidase 1)
- Clec4g (C-type lectin domain family 4, member G)
- Malt1 (MALT1 paracaspase)
- Il18r1 (interleukin 18 receptor 1)
- Azgp1 (alpha-2-glycoprotein 1, zinc-binding)
- Il1r1 (interleukin 1 receptor type 1)
- Tap2 (transporter 2, ATP binding cassette subfamily B member)
- Tnfsf4 (TNF superfamily member 4)
- Traf6 (TNF receptor associated factor 6)
- Hmgb1 (high mobility group box 1)
- Hspa1b (heat shock protein family A (Hsp70) member 1B)
- Nmu (neuromedin U)
- Slamf1 (signaling lymphocytic activation molecule family member 1)
- Foxp3 (forkhead box P3)
- Klhl22 (kelch-like family member 22)
- Il6 (interleukin 6)
- H60al (histocompatibility 60a like)
- 4930438A08Rikl (RIKEN cDNA 4930438A08 gene like)
- Spn (sialophorin)
- RT1-CE16 (RT1 class I, locus CE16)
- Prkcz (protein kinase C, zeta)
- Lag3 (lymphocyte activating 3)
- Was (WASP actin nucleation promoting factor)
- RT1-Db1 (RT1 class II, locus Db1)
- Nckap1l (NCK associated protein 1 like)
- Ywhag (tyrosine 3-monooxygenase/tryptophan 5-monooxygenase activation protein, gamma)
- Klrc1 (killer cell lectin like receptor C1)
- Ppp3cb (protein phosphatase 3 catalytic subunit beta)
- Nmur1 (neuromedin U receptor 1)
- Mapk3 (mitogen activated protein kinase 3)
- Pdcd1 (programmed cell death 1)
- Pvr (PVR cell adhesion molecule)

GO term: regulation of T cell mediated immunity
Any process that modulates the frequency, rate, or extent of T cell mediated immunity.
Identifier: GO:0002709
Synonyms: regulation of T lymphocyte mediated immunity; regulation of T-cell mediated immunity; regulation of T-lymphocyte mediated immunity
Parent terms: is a regulation of lymphocyte mediated immunity; is a regulation of adaptive immune response based on somatic recombination of immune receptors built from immunoglobulin superfamily domains
Regulates: regulates T cell mediated immunity
Child terms with annotated genes: regulation of type IV hypersensitivity (4); regulation of T cell mediated cytotoxicity (45); regulation of T cell antigen processing and presentation (1); negative regulation of T cell mediated immunity (36); positive regulation of T cell mediated immunity (72); regulation of T cell cytokine production (42); regulation of T cell mediated immune response to tumor cell (25); regulation of peripheral T cell tolerance induction (3)
